# orofaciodigital syndrome XVI

Organism: Xenopus laevis
Source: Alliance of Genome Resources disease annotations
Evidence codes: IEA electronic annotation

An orofaciodigital syndrome that has material basis in homozygous or compound heterozygous mutation in the TMEM107 gene on chromosome 17p13.

Associated genes (1):
- tmem107.L (transmembrane protein 107 L homeolog): implicated via orthology, IEA based on TMEM107 (Hsa)

Identifier: DOID:0080254
Synonyms: OFD16; OFDS XVI; oral-facial-digital syndrome, type XVI
Parent terms: is a autosomal recessive disease; is a orofaciodigital syndrome
